alpha-viniferin
Homo sapiens, Harmonizome dataset CTD Gene-Chemical Interactions

A nine-membered macrocycle that incorporates three 6-hydroxy-2-(4-hydroxyphenyl)-2,3-dihydro-1-benzofuranyl moieties as part of the cyclic skeleton. It is isolated from Caragana chamlague Lamarck and exhibits significant inhibitory effect towards the enzyme acetylcholinesterase (EC 3.1.1.7). (Chemical Entities of Biological Interest Ontology, CHEBI_66359)

Link: http://ctdbase.org/detail.go?type=chem&acc=C064176
Set type: chemical
Association: gene-chemical associations by manual literature curation
Measurement: association by literature curation

Genes (13):
ABCC1 CXCL10 CXCL9 HMOX1 IFNG IRF1 MAPK3 MAPK9 NFE2L2 NOS2 PTGS1 PTGS2 STAT1
